GO term: clathrin-coated endocytic vesicle membrane
Species: Sus scrofa
Database: Gene Ontology annotations
Description: The lipid bilayer surrounding a clathrin-coated endocytic vesicle.
Identifier: GO:0030669
Parent terms: is a clathrin-coated vesicle membrane; is a endocytic vesicle membrane; part of clathrin-coated endocytic vesicle
Child terms with annotated genes: clathrin coat of endocytic vesicle (10)
Aspect: cellular component
Evidence codes: IEA electronic annotation

Genes annotated directly (1):
- TYRP1 (tyrosinase related protein 1): located in, IEA

Further genes annotated to more specific terms (10):
AP2M1, STON2, AP2A2, AP2S1, AP2A1, PPP1R21, TBC1D5, AP2B1, EPS15, SLC18A3
